Disease: osteootohepatoenteric syndrome
Species: Homo sapiens
Database: GenCC gene-disease validity submissions
Identifier: MONDO:0859164

Genes (1):
- UNC45A (unc-45 myosin chaperone A): strong (autosomal recessive, Labcorp Genetics (formerly Invitae)) PMID:29429573 PMID:35575086; strong (autosomal recessive, G2P) PMID:35575086; strong (autosomal recessive, PanelApp Australia) PMID:29429573
